# Hepatitis C virus

Organism: Homo sapiens
Source: Harmonizome dataset Virus MINT Protein-Virus Interactions
Set type: virus
Association: protein-virus associations from curated protein interaction studies
Measurement: association by literature curation

Genes (8):
- LYN (LYN proto-oncogene, Src family tyrosine kinase)
- HCK (HCK proto-oncogene, Src family tyrosine kinase)
- LCK (LCK proto-oncogene, Src family tyrosine kinase)
- GRB2 (growth factor receptor bound protein 2)
- FYN (FYN proto-oncogene, Src family tyrosine kinase)
- FKBP5 (FKBP prolyl isomerase 5)
- RAF1 (Raf-1 proto-oncogene, serine/threonine kinase)
- FKBP8 (FKBP prolyl isomerase 8)
